Gene set: inner medullary collecting duct cell
Species: Homo sapiens
Database: Harmonizome dataset TISSUES Text-mining Tissue Protein Expression Evidence Scores
Description: For the inner medullary collecting duct, the specific cell type is the inner medullary collecting duct cell. (BRENDA Tissue and Enzyme Source Ontology, BTO_0004543)
Set type: tissue
Association: protein-tissue associations from automated text-mining of biomedical literature
Measurement: association by text-mining

Genes (100):
- AQP2 (aquaporin 2)
- LRRC47 (leucine rich repeat containing 47)
- RGL3 (ral guanine nucleotide dissociation stimulator like 3)
- DNAH8 (dynein axonemal heavy chain 8)
- NPPA (natriuretic peptide A)
- NEK8 (NIMA related kinase 8)
- SAFB2 (scaffold attachment factor B2)
- SLC14A2 (solute carrier family 14 member 2)
- NEK9 (NIMA related kinase 9)
- SUCNR1 (succinate receptor 1)
- NFAT5 (nuclear factor of activated T cells 5)
- AVP (arginine vasopressin)
- ATP6AP2 (ATPase H+ transporting accessory protein 2)
- CSNK1D (casein kinase 1 delta)
- PKD2 (polycystin 2, transient receptor potential cation channel)
- HSPA4L (heat shock protein family A (Hsp70) member 4 like)
- RHCG (Rh family C glycoprotein)
- NPHP3 (nephrocystin 3)
- CLCA4 (chloride channel accessory 4)
- FXYD2 (FXYD domain containing ion transport regulator 2)
- ATP6V1B1 (ATPase H+ transporting V1 subunit B1)
- STXBP2 (syntaxin binding protein 2)
- CLCA2 (chloride channel accessory 2)
- AVPR2 (arginine vasopressin receptor 2)
- MPDZ (multiple PDZ domain crumbs cell polarity complex component)
- MAPK9 (mitogen-activated protein kinase 9)
- CNTN1 (contactin 1)
- GPR4 (G protein-coupled receptor 4)
- CLCNKA (chloride voltage-gated channel Ka)
- CLCA1 (chloride channel accessory 1)
- NPR3 (natriuretic peptide receptor 3)
- FCGRT (Fc gamma receptor and transporter)
- NPHP1 (nephrocystin 1)
- INVS (inversin)
- CEP290 (centrosomal protein 290)
- NT5C1A (5'-nucleotidase, cytosolic IA)
- KNG1 (kininogen 1)
- NUCLEOLIN (nucleolin multifunctional protein)
- RHCE (Rh blood group CcEe antigens)
- P2RY2 (purinergic receptor P2Y2)
- EDNRA (endothelin receptor type A)
- GUCY2C (guanylate cyclase 2C)
- NPR1 (natriuretic peptide receptor 1)
- SORD (sorbitol dehydrogenase)
- EDN1 (endothelin 1)
- MAP3K7 (mitogen-activated protein kinase kinase kinase 7)
- NSF (N-ethylmaleimide sensitive factor, vesicle fusing ATPase)
- CFTR (CF transmembrane conductance regulator)
- CRNN (cornulin)
- PKD1 (polycystin 1, transient receptor potential channel interacting)
- AKR1B1 (aldo-keto reductase family 1 member B)
- ATP11A (ATPase phospholipid transporting 11A)
- MC3R (melanocortin 3 receptor)
- RHD (Rh blood group D antigen)
- EDNRB (endothelin receptor type B)
- ITGA1 (integrin subunit alpha 1)
- CELSR3 (cadherin EGF LAG seven-pass G-type receptor 3)
- CYS1 (cystin 1)
- RBSN (rabenosyn, RAB effector)
- SGK1 (serum/glucocorticoid regulated kinase 1)
- AQP3 (aquaporin 3 (Gill blood group))
- CA2 (carbonic anhydrase 2)
- HOXB7 (homeobox B7)
- REN (renin)
- MAPK11 (mitogen-activated protein kinase 11)
- PNPLA6 (patatin like domain 6, lysophospholipase)
- AKAP13 (A-kinase anchoring protein 13)
- PGD (phosphogluconate dehydrogenase)
- TALDO1 (transaldolase 1)
- AQP4 (aquaporin 4)
- CLCN3 (Cl-/H+ antiporter 3)
- NPTXR (neuronal pentraxin receptor)
- NR3C2 (nuclear receptor subfamily 3 group C member 2)
- JUN (Jun proto-oncogene, AP-1 transcription factor subunit)
- MARK3 (microtubule affinity regulating kinase 3)
- BSN (bassoon presynaptic cytomatrix protein)
- ADCY2 (adenylate cyclase 2)
- BDKRB2 (bradykinin receptor B2)
- CA4 (carbonic anhydrase 4)
- S100A6 (S100 calcium binding protein A6)
- SCNN1A (sodium channel epithelial 1 subunit alpha)
- SLC4A4 (solute carrier family 4 member 4)
- ARHGEF12 (Rho guanine nucleotide exchange factor 12)
- GOLPH3 (golgi phosphoprotein 3)
- CLDN3 (claudin 3)
- SLC26A4 (solute carrier family 26 member 4)
- STX1A (syntaxin 1A)
- ITPR3 (inositol 1,4,5-trisphosphate receptor type 3)
- CCN2 (cellular communication network factor 2)
- CLDN4 (claudin 4)
- MAPK14 (mitogen-activated protein kinase 14)
- MET (MET proto-oncogene, receptor tyrosine kinase)
- ITPR1 (inositol 1,4,5-trisphosphate receptor type 1)
- ATP12A (ATPase H+/K+ transporting non-gastric alpha2 subunit)
- ATP4A (ATPase H+/K+ transporting subunit alpha)
- OXTR (oxytocin receptor)
- CTTN (cortactin)
- GADD45A (growth arrest and DNA damage inducible alpha)
- SMO (smoothened, frizzled class receptor)
- RNASEH2A (ribonuclease H2 subunit A)
